# Proximal cells, Small intestine

Organism: Mus musculus
Source: singleCellBase
Tissue: Small intestine

Markers, PMID 29144463 (1):
- Gkn3 (gastrokine 3)

Subtypes: Proximal isc
Papers: A single-cell survey of the small intestinal epithelium
